Gene list: Moyamoya angiopathy-short stature-facial dysmorphism-hypergonadotropic hypogonadism syndrome ORPHA:280679
Species: Homo sapiens
Database: Enrichr library Orphanet Augmented 2021
Set type: genes associated with a disease
Resource: http://www.orphadata.org/

Genes (101):
C5orf22, MTDH, SPDL1, SRP72, ZWILCH, OLA1, MRPL3, PSMA4, KRR1, ORC5, AIMP1, LTV1, DCAF13, TIPIN, CARNMT1, CHAC2, ABCE1, KIF20B, BRIX1, EEF1E1, CCT8, RBM41, PSMD14, NIFK, POLR1F,
MRPS10, PRELID3B, NAA50, LARP4, METAP2, ERGIC2, METAP1, SDAD1, THOC2, NOL11, EIF2S1, NDC1, HAT1, NAE1, BRCC3, CSE1L, NOC3L, SSBP1, PSMD12, PRPF40A, DENR, VTA1, INTS13, DARS2, FIGNL1,
SMC2, RPF2, SUZ12, NOL10, NOL8, MRPL19, TFAM, SUPT16H, HNRNPR, MPHOSPH10, CIP2A, PSMA3, RIOK2, RSL1D1, CCDC43, UTP14A, MTREX, NAA15, LEO1, NOP58, TMA16, DDX18, UTP15, CEBPZ, OTUD6B,
UCHL5, USP1, SASS6, FARSB, DLD, TRMT10A, MTIF2, CENPQ, PARPBP, RPE, MRPS35, WDR43, SSB, SGO2, MRPL1, NUP37, ESF1, TRMT10C, NCBP1, DEK, CKAP2, RPAP3, DDX46, ZC3H15, RARS1,
RMI1
